# positive regulation of insulin secretion involved in cellular response to glucose stimulus (GO:0035774)

Organism: Homo sapiens
Source: miEAA, GO Annotations indirect mature

microRNAs (174):
hsa-miR-519d-3p, hsa-miR-16-5p, hsa-miR-7977, hsa-miR-6746-5p, hsa-miR-101-3p, hsa-miR-579-3p, hsa-miR-211-5p, hsa-miR-27b-3p, hsa-miR-30d-5p, hsa-miR-6837-5p, hsa-miR-6499-5p, hsa-miR-5688, hsa-miR-150-5p, hsa-miR-3141, hsa-miR-5699-5p, hsa-miR-4722-5p, hsa-miR-548x-3p, hsa-miR-132-3p, hsa-miR-6818-3p, hsa-miR-181a-2-3p, hsa-miR-512-3p, hsa-miR-5690, hsa-miR-502-5p, hsa-miR-30b-5p, hsa-miR-1827,
hsa-miR-6506-5p, hsa-miR-675-5p, hsa-miR-509-3p, hsa-miR-548j-3p, hsa-miR-128-2-5p, hsa-miR-2114-3p, hsa-miR-6124, hsa-miR-6509-3p, hsa-miR-548ah-3p, hsa-miR-5006-3p, hsa-miR-505-3p, hsa-miR-1236-3p, hsa-miR-6748-3p, hsa-miR-373-3p, hsa-miR-10b-5p, hsa-miR-4685-5p, hsa-miR-6771-5p, hsa-miR-302a-3p, hsa-miR-6833-3p, hsa-miR-939-3p, hsa-miR-5684, hsa-miR-6894-3p, hsa-miR-6769a-3p, hsa-miR-520a-5p, hsa-miR-623,
hsa-miR-4421, hsa-miR-5588-3p, hsa-miR-22-3p, hsa-miR-6823-3p, hsa-miR-4505, hsa-miR-124-3p, hsa-miR-5696, hsa-miR-4758-3p, hsa-miR-6875-3p, hsa-miR-520d-3p, hsa-miR-106a-5p, hsa-miR-1-3p, hsa-miR-6808-5p, hsa-miR-204-5p, hsa-miR-548aj-3p, hsa-miR-335-5p, hsa-miR-148a-5p, hsa-miR-5692a, hsa-miR-526b-3p, hsa-miR-3920, hsa-miR-4763-5p, hsa-miR-6884-5p, hsa-miR-6895-3p, hsa-miR-6728-3p, hsa-miR-4252,
hsa-miR-145-5p, hsa-miR-548ae-3p, hsa-miR-4755-5p, hsa-miR-302c-3p, hsa-miR-1250-3p, hsa-miR-4768-5p, hsa-miR-3148, hsa-miR-940, hsa-miR-4284, hsa-miR-24-3p, hsa-miR-494-3p, hsa-miR-5589-5p, hsa-miR-6791-3p, hsa-miR-618, hsa-miR-3191-5p, hsa-miR-30c-5p, hsa-miR-128-1-5p, hsa-miR-4478, hsa-miR-106b-5p, hsa-miR-520g-3p, hsa-miR-27a-3p, hsa-miR-593-3p, hsa-miR-4731-5p, hsa-miR-17-3p, hsa-miR-186-3p,
hsa-let-7c-5p, hsa-miR-20b-5p, hsa-miR-548am-3p, hsa-miR-6832-3p, hsa-miR-6778-3p, hsa-miR-302b-3p, hsa-miR-6811-3p, hsa-miR-3130-3p, hsa-miR-214-5p, hsa-miR-29a-5p, hsa-miR-30a-5p, hsa-miR-6847-3p, hsa-miR-520b-3p, hsa-miR-520c-3p, hsa-miR-17-5p, hsa-miR-3189-5p, hsa-miR-223-3p, hsa-miR-6809-3p, hsa-miR-4462, hsa-miR-3145-5p, hsa-miR-144-3p, hsa-miR-520h, hsa-miR-619-5p, hsa-miR-1-5p, hsa-miR-5699-3p,
hsa-miR-3611, hsa-miR-455-3p, hsa-miR-2861, hsa-miR-153-5p, hsa-miR-1178-3p, hsa-miR-525-5p, hsa-miR-5584-3p, hsa-miR-141-5p, hsa-miR-372-3p, hsa-miR-381-3p, hsa-miR-5787, hsa-miR-4787-5p, hsa-miR-302e, hsa-miR-3929, hsa-miR-302d-3p, hsa-miR-875-3p, hsa-miR-5093, hsa-miR-6829-3p, hsa-miR-520a-3p, hsa-miR-661, hsa-miR-22-5p, hsa-miR-30e-5p, hsa-miR-485-5p, hsa-miR-433-3p, hsa-miR-664b-3p,
hsa-miR-665, hsa-miR-660-3p, hsa-miR-627-3p, hsa-miR-548q, hsa-miR-3116, hsa-miR-6515-3p, hsa-miR-3178, hsa-miR-335-3p, hsa-miR-4699-5p, hsa-miR-5089-5p, hsa-miR-548aq-3p, hsa-miR-6781-5p, hsa-miR-501-5p, hsa-miR-6818-5p, hsa-miR-3978, hsa-miR-5186, hsa-miR-93-5p, hsa-miR-4466, hsa-miR-520e-3p, hsa-miR-20a-5p, hsa-miR-6514-3p, hsa-miR-6893-5p, hsa-miR-508-5p, hsa-miR-495-3p
